R-SMAD binding
Danio rerio, Gene Ontology annotations

Binding to a receptor-regulated SMAD signaling protein.

Identifier: GO:0070412
Synonyms: pathway restricted SMAD binding; pathway-restricted SMAD binding; receptor regulated SMAD binding; receptor-regulated SMAD binding
Parent terms: is a SMAD binding
Aspect: molecular function
Evidence codes: IBA biological aspect of ancestor; IEA electronic annotation

Genes annotated directly (2):
- ldlrad4a (low density lipoprotein receptor class A domain containing 4a): enables, IEA; IBA
- ldlrad4b (low density lipoprotein receptor class A domain containing 4b): enables, IEA; IBA
